# MAP kinase serine/threonine phosphatase activity (GO:1990439)

Organism: Homo sapiens
Source: miEAA, GO Annotations indirect mature

microRNAs (52):
- hsa-miR-100-3p
- hsa-miR-1233-5p
- hsa-miR-1249-5p
- hsa-miR-1273h-5p
- hsa-miR-149-3p
- hsa-miR-185-5p
- hsa-miR-2114-5p
- hsa-miR-26a-5p
- hsa-miR-302b-5p
- hsa-miR-302d-5p
- hsa-miR-30b-3p
- hsa-miR-3121-5p
- hsa-miR-3148
- hsa-miR-3157-3p
- hsa-miR-3529-3p
- hsa-miR-3664-3p
- hsa-miR-3667-3p
- hsa-miR-3689a-3p
- hsa-miR-3689b-3p
- hsa-miR-3689c
- hsa-miR-4287
- hsa-miR-4290
- hsa-miR-4433a-3p
- hsa-miR-4668-5p
- hsa-miR-4685-3p
- hsa-miR-4691-5p
- hsa-miR-4695-5p
- hsa-miR-4705
- hsa-miR-4728-5p
- hsa-miR-4768-3p
- hsa-miR-5088-3p
- hsa-miR-510-5p
- hsa-miR-512-5p
- hsa-miR-5584-5p
- hsa-miR-606
- hsa-miR-6089
- hsa-miR-6134
- hsa-miR-627-3p
- hsa-miR-642a-5p
- hsa-miR-6507-3p
- hsa-miR-6749-3p
- hsa-miR-6778-5p
- hsa-miR-6779-5p
- hsa-miR-6780a-5p
- hsa-miR-6785-5p
- hsa-miR-6792-3p
- hsa-miR-6797-5p
- hsa-miR-6799-5p
- hsa-miR-6883-5p
- hsa-miR-6894-5p
- hsa-miR-7106-5p
- hsa-miR-874-3p
